Phenotype: increased disulfide oxidoreductase activity
Species: Schizosaccharomyces pombe
Database: PomBase single-locus phenotype annotations
Description: A molecular function phenotype in which the observed rate of disulfide oxidoreductase activity is increased.
Identifier: FYPO:0003983
Parent terms: is a increased catalytic activity; is a abnormal disulfide oxidoreductase activity

Genes whose perturbation gives this phenotype (2):
- trx1 (thioredoxin Trx1): trx1+ (wild_type, Overexpression, Enzyme assay data) PMID:11267679
- trx2 (thioredoxin Trx2): trx2+ (wild_type, Overexpression, Enzyme assay data) PMID:12020831
